GO term: 2-oxoglutarate-dependent dioxygenase activity
Species: Nakaseomyces glabratus CBS 138
Database: Gene Ontology annotations
Description: Catalysis of the reaction: A + 2-oxoglutarate + O2 = B + succinate + CO2. This is an oxidation-reduction (redox) reaction in which hydrogen or electrons are transferred from 2-oxoglutarate and one other donor, and one atom of oxygen is incorporated into each donor.
Identifier: GO:0016706
Synonyms: 2-oxoglutarate dioxygenase activity; oxidoreductase activity, acting on paired donors, with incorporation or reduction of molecular oxygen, 2-oxoglutarate as one donor, and incorporation of one atom each of oxygen into both donors
Parent terms: is a oxidoreductase activity, acting on paired donors, with incorporation or reduction of molecular oxygen; is a dioxygenase activity
Child terms with annotated genes: histone H3K4me/H3K4me2/H3K4me3 demethylase activity (1)
Aspect: molecular function
Evidence codes: IEA electronic annotation

Genes annotated directly (1):
- CAGL0J02816g: enables, IEA

Further genes annotated to more specific terms (1):
CAGL0H00528g
